Organism: Homo sapiens
Source: Probes & Drugs

Targets (9):
- ALDH1A1 (aldehyde dehydrogenase 1 family member A1): biochemical pActivity 4.4
- AMPC: biochemical pActivity 5.3
- CCNC (cyclin C): biochemical pActivity 6.49; cellular pActivity 5.85
- CDK19 (cyclin dependent kinase 19): biochemical pActivity 4.52
- CDK8 (cyclin dependent kinase 8): biochemical pActivity 6.3
- HSD17B10 (hydroxysteroid 17-beta dehydrogenase 10): biochemical pActivity 4.4
- HSF1 (heat shock transcription factor 1): cellular pActivity 5.94
- HTT (huntingtin): biochemical pActivity 5.7
- KDM4E (lysine demethylase 4E): biochemical pActivity 4.55

Compound: BRD6989
